PECAM1 (Homo sapiens): relations recorded in curated interaction databases

PECAM1 interacts with ABL2 (IntAct) [PMID 23322602]; ACKR3 (IntAct) [PMID 24497640]; ADAL (IntAct) [PMID 32814053]; ADD2 (BioGRID) [PMID 33961781]; AGGF1 (IntAct) [PMID 32814053]; AK2 (IntAct) [PMID 32814053]; AP1S1 (IntAct) [PMID 32814053]; ASCL4 (IntAct) [PMID 32814053]; BOK (IntAct) [PMID 32814053]; BSCL2 (IntAct) [PMID 32814053]; C1orf216 (IntAct) [PMID 32814053]; CAMK2A (IntAct) [PMID 32814053]; CCDC120 (IntAct) [PMID 32814053]; CD38 (HPRD) [PMID 9551996]; CIAO2B (IntAct) [PMID 32814053]; CNOT3 (IntAct) [PMID 32814053]; CSK (BioGRID/HPRD) [PMID 9624175]; CTNNB1 (IntAct/BioGRID/HPRD) [PMID 10801826, 25241761]; CXCR4 (IntAct) [PMID 24497640]; DDIT4 (IntAct) [PMID 32814053]; DNASE1L1 (IntAct) [PMID 32814053]; DSP (IntAct/BioGRID/HPRD) [PMID 10801826]; EFNB2 (HPRD) [PMID 16357318]; EGFL8 (IntAct) [PMID 32814053]; ESRP1 (IntAct) [PMID 32814053].
PECAM1 interacts with EYA3 (IntAct) [PMID 32814053]; FAM163A (IntAct) [PMID 32814053]; FANCG (IntAct) [PMID 32814053]; FN1 (HPRD) [PMID 11149921]; FYN (BioGRID/HPRD) [PMID 10858437]; FZR1 (BioGRID) [PMID 31489637]; GFAP (IntAct) [PMID 32814053]; GLIPR1L2 (IntAct) [PMID 32814053]; GNAQ (IntAct) [PMID 24497640]; GPC1 (IntAct) [PMID 24497640]; HCK (BioGRID/HPRD) [PMID 10858437]; HSFY1 (IntAct) [PMID 32814053]; HSFY2 (IntAct) [PMID 32814053]; IDH1 (IntAct) [PMID 32814053]; IFNA1 (IntAct) [PMID 12535670]; IFNA13 (IntAct) [PMID 12535670]; INCA1 (IntAct) [PMID 32814053]; INPP5D (BioGRID/HPRD) [PMID 10350061]; ITGA5 (HPRD) [PMID 10982404, 11149921]; ITGB1 (HPRD) [PMID 11149921]; ITGB3 (BioGRID/HPRD) [PMID 10982404]; JUP (IntAct/BioGRID/HPRD) [PMID 10801826]; KIAA0408 (IntAct) [PMID 32814053]; KLRG1 (IntAct) [PMID 32814053]; LAMTOR1 (IntAct) [PMID 32814053].
PECAM1 interacts with LASP1 (IntAct) [PMID 32814053]; LCK (BioGRID/HPRD) [PMID 9624175]; LGALS1 (IntAct/BioGRID) [PMID 28514442, 32814053]; LIAT1 (IntAct) [PMID 32814053]; LYN (BioGRID/HPRD) [PMID 10858437]; MAPK1 (BioGRID) [PMID 10801826]; MBIP (IntAct) [PMID 32814053]; MFSD10 (IntAct) [PMID 32814053]; MRPL49 (IntAct) [PMID 32814053]; NPFFR1 (IntAct) [PMID 32814053]; NTN4 (IntAct) [PMID 32814053]; PAK5 (IntAct) [PMID 32814053]; PCSK7 (IntAct) [PMID 32814053]; PIK3CG (BioGRID) [PMID 20723025]; PIK3R1 (BioGRID/HPRD) [PMID 9774384]; PLCG1 (BioGRID/HPRD) [PMID 10350061]; PLPPR1 (IntAct) [PMID 32814053]; PNMA5 (IntAct) [PMID 32814053]; POC1A (IntAct) [PMID 32814053]; PPP2R1A (BioGRID) [PMID 12775720]; PRKCE (IntAct/HPRD) [PMID 10801826]; PRPF40A (BIND/IntAct/BioGRID/HPRD) [PMID 15231748]; PRUNE2 (IntAct) [PMID 32814053]; PTPN11 (IntAct/BioGRID/HPRD) [PMID 9054388, 9312087, 9774457, 10350061, 10704309, 10801826 and 1 more]; PTPN6 (IntAct/BioGRID/HPRD) [PMID 9774457, 10350061].
PECAM1 interacts with RBM12 (BioGRID) [PMID 33961781]; RBM17 (IntAct) [PMID 32814053]; RIMS3 (IntAct) [PMID 32814053]; RPL37A (IntAct) [PMID 32814053]; SDC1 (IntAct) [PMID 24497640]; SDC4 (IntAct) [PMID 24497640]; SERBP1 (IntAct) [PMID 32814053]; SH2D1B (IntAct) [PMID 23322602]; SKIL (IntAct) [PMID 32814053]; SLC44A5 (IntAct) [PMID 32814053]; SMARCB1 (IntAct) [PMID 32814053]; SNX20 (IntAct) [PMID 32814053]; SPATA2L (IntAct) [PMID 32814053]; SPIRE1 (IntAct) [PMID 32814053]; SPSB1 (IntAct) [PMID 32814053]; SPSB2 (IntAct) [PMID 32814053]; SRC (IntAct/BioGRID/HPRD) [PMID 9162084, 10801826, 10858437, 12775720]; STT3A (IntAct) [PMID 32814053]; SYNC (IntAct) [PMID 32814053]; SYNCRIP (IntAct) [PMID 32814053]; SYVN1 (BioGRID) [PMID 32308114]; TCAP (IntAct) [PMID 32814053]; TCF3 (IntAct) [PMID 32814053]; TCOF1 (IntAct) [PMID 32814053]; THEM4 (IntAct) [PMID 32814053].
PECAM1 interacts with TMC6 (IntAct) [PMID 32814053]; TMX3 (IntAct) [PMID 32814053]; TP53BP1 (IntAct) [PMID 32814053]; TUT7 (IntAct) [PMID 32814053]; VAC14 (IntAct) [PMID 32814053]; VIM (IntAct) [PMID 10801826]; VPS11 (IntAct) [PMID 32814053]; WDR44 (IntAct) [PMID 32814053]; WT1 (IntAct) [PMID 32814053]; XRCC6 (IntAct/BioGRID/HPRD) [PMID 16169070]; YES1 (BioGRID/HPRD) [PMID 10858437]; ZBTB49 (IntAct) [PMID 32814053]; ZFP36 (IntAct) [PMID 32814053]; ZNF20 (IntAct) [PMID 32814053].